Organism: Candida albicans SC5314
Source: Candida Genome Database phenotype annotations

Genes whose perturbation gives this phenotype (5):
- REV1: null, homozygous diploid, classical genetics PMID:39619432
- HSP90 (Hsp90 family chaperone): repressible, heterozygous diploid, classical genetics, doxycycline-mediated reduction of Hsp90 levels led to ~80% reduction in Mkc1 levels in planktonic co PMID:21931556; repressible, heterozygous diploid, classical genetics, doxycycline-mediated reduction of Hsp90 levels led to an ~90% reduction in Cna1-His-FLAG in plankton PMID:21931556; reduction of function, homozygous diploid, classical genetics PMID:39908105
- CLA4 (serine/threonine protein kinase): null, homozygous diploid, classical genetics, phenotype is suppressed by hog1 mutation PMID:16467475
- KEM1 (chromatin-binding exonuclease): null, homozygous diploid, classical genetics PMID:20571955
- GPI8 (GPI-anchor transamidase): null, heterozygous diploid, classical genetics PMID:32081427

Phenotype: protein/peptide accumulation: decreased
Abundance of a specified peptide/protein; production to a certain level.
